MBTPS1
Homo sapiens, Harmonizome dataset Pathway Commons Protein-Protein Interactions

membrane-bound transcription factor peptidase, site 1. This gene encodes a member of the subtilisin-like proprotein convertase family, which includes proteases that process protein and peptide precursors trafficking through regulated or constitutive branches of the secretory pathway. The encoded protein undergoes an initial autocatalytic processing event in the ER to generate a heterodimer which exits the ER and sorts to the cis/medial-Golgi where a second autocatalytic event takes place and the catalytic activity is acquired. It encodes a type 1 membrane bound protease which is ubiquitously expressed and regulates cholesterol or lipid homeostasis via cleavage of substrates at non-basic residues. Mutations in this gene may be associated with lysosomal dysfunction. [provided by RefSeq, Feb 2014] (NCBI Entrez Gene Database, 8720)

Link: http://www.ncbi.nlm.nih.gov/gene/8720
Set type: interacting protein
Association: protein-protein associations from low-throughput or high-throughput protein-protein interaction data
Measurement: association by data aggregation

Genes (16):
ATF6 ATF6B BDNF BIRC3 C11orf58 CANX CDK2AP2 HDAC1 HDAC2 SCAP SPHK1 SREBF1 SREBF2 TNFRSF14 TNFSF11 UBC
